GO term: cranial suture morphogenesis
Species: Gallus gallus
Database: Gene Ontology annotations
Description: The process in which any suture between cranial bones is generated and organized.
Identifier: GO:0060363
Parent terms: is a craniofacial suture morphogenesis
Aspect: biological process
Evidence codes: IEA electronic annotation

Genes annotated directly (1):
- TWIST1 (twist family bHLH transcription factor 1): involved in, IEA
